Organism: Candida parapsilosis CDC317
Source: Gene Ontology annotations
Aspect: molecular function
Evidence codes: IEA electronic annotation

Genes annotated directly (1):
- CPAR2_403590 (glycosyltransferase family 15 protein): enables, IEA

GO term: alpha-1,2-mannosyltransferase activity
Catalysis of the transfer of a mannose residue to an oligosaccharide, forming an alpha-(1->2) linkage.
Identifier: GO:0000026
Parent terms: is a mannosyltransferase activity
